Organism: Xenopus laevis
Source: Alliance of Genome Resources disease annotations
Evidence codes: IEA electronic annotation

Associated genes (3):
- ada.2.S (adenosine deaminase, gene 2 S homeolog): marker via orthology, IEA based on ADA (Hsa)
- ada.L (adenosine deaminase L homeolog): marker via orthology, IEA based on ADA (Hsa)
- ada.S (adenosine deaminase S homeolog): marker via orthology, IEA based on ADA (Hsa)

Disease: Q fever
A primary bacterial infectious disease that is a zoonotic infectious disease affecting multiple organs, has material basis in Coxiella burnetii, which is transmitted by inhalation of air contaminated by barnyard dust containing dried placental material, birth fluids, or excreta of infected herd animals, transmitted by ingestion of contaminated milk, transmitted by tick bites and transmitted by contact with infected person. The infection has symptom fever, has symptom headache, has symptom cough, has symptom pleuritic chest pain, has symptom myalgia and has symptom arthralgia.
Identifier: DOID:11100
Synonyms: Acute Q Fever; Acute Q Fevers; Chronic Q Fever; Chronic Q Fevers; Coxiella burnetii Fever; Coxiella burnetii Fevers
Parent terms: is a primary bacterial infectious disease; is a Gram-Negative Bacterial Infections
